# Folate biosynthesis

Organism: Homo sapiens
Source: miEAA, KEGG mature

microRNAs (294):
hsa-miR-383-3p, hsa-miR-449b-3p, hsa-miR-26b-5p, hsa-let-7i-5p, hsa-miR-4649-3p, hsa-miR-142-3p, hsa-miR-4745-5p, hsa-miR-582-5p, hsa-miR-24-3p, hsa-miR-9-5p, hsa-miR-1910-3p, hsa-miR-490-5p, hsa-miR-4768-3p, hsa-miR-6811-3p, hsa-miR-3194-3p, hsa-miR-7160-5p, hsa-miR-6785-5p, hsa-miR-145-5p, hsa-miR-6847-3p, hsa-miR-328-5p, hsa-miR-515-5p, hsa-miR-367-3p, hsa-miR-32-5p, hsa-miR-155-5p, hsa-miR-648,
hsa-miR-7-2-3p, hsa-miR-5584-5p, hsa-miR-4668-5p, hsa-miR-490-3p, hsa-miR-196a-3p, hsa-miR-95-5p, hsa-miR-6513-3p, hsa-miR-143-5p, hsa-miR-5694, hsa-miR-494-3p, hsa-miR-4755-3p, hsa-let-7d-5p, hsa-miR-922, hsa-miR-3118, hsa-miR-363-3p, hsa-miR-1250-3p, hsa-miR-629-5p, hsa-miR-4458, hsa-miR-613, hsa-miR-377-5p, hsa-miR-6807-5p, hsa-miR-6721-5p, hsa-miR-6132, hsa-miR-4291, hsa-miR-921,
hsa-miR-4777-3p, hsa-miR-3187-3p, hsa-miR-222-3p, hsa-miR-4435, hsa-miR-190a-3p, hsa-miR-93-3p, hsa-miR-6848-3p, hsa-miR-7703, hsa-miR-6511a-5p, hsa-miR-761, hsa-miR-6864-5p, hsa-let-7c-5p, hsa-miR-130b-3p, hsa-miR-6746-5p, hsa-miR-15b-5p, hsa-miR-365b-5p, hsa-miR-1323, hsa-miR-4774-5p, hsa-miR-34a-3p, hsa-miR-424-5p, hsa-miR-298, hsa-miR-99b-5p, hsa-miR-92a-3p, hsa-miR-942-3p, hsa-miR-4490,
hsa-miR-342-5p, hsa-miR-486-3p, hsa-miR-4667-3p, hsa-miR-6124, hsa-miR-3663-3p, hsa-miR-4687-3p, hsa-miR-134-5p, hsa-miR-3179, hsa-miR-519b-3p, hsa-miR-4514, hsa-miR-124-3p, hsa-miR-101-3p, hsa-miR-7106-5p, hsa-miR-186-3p, hsa-miR-519c-3p, hsa-miR-5691, hsa-miR-3927-3p, hsa-miR-4645-5p, hsa-miR-3199, hsa-miR-6879-3p, hsa-miR-3689a-3p, hsa-miR-4663, hsa-miR-519d-5p, hsa-miR-1909-3p, hsa-miR-3617-3p,
hsa-miR-4668-3p, hsa-miR-935, hsa-miR-3619-5p, hsa-miR-195-5p, hsa-miR-4320, hsa-miR-302c-5p, hsa-miR-874-5p, hsa-miR-320a-3p, hsa-miR-6778-3p, hsa-miR-519e-5p, hsa-miR-3919, hsa-miR-7974, hsa-miR-5695, hsa-miR-6854-3p, hsa-miR-541-5p, hsa-miR-873-5p, hsa-miR-206, hsa-miR-6795-5p, hsa-let-7e-5p, hsa-miR-98-5p, hsa-let-7a-5p, hsa-miR-30b-3p, hsa-miR-8052, hsa-miR-4673, hsa-miR-4302,
hsa-miR-8077, hsa-miR-4439, hsa-miR-665, hsa-miR-6512-3p, hsa-miR-4717-3p, hsa-miR-1273c, hsa-miR-519a-3p, hsa-miR-4722-5p, hsa-miR-6878-5p, hsa-miR-3164, hsa-miR-3940-3p, hsa-miR-4438, hsa-miR-6788-3p, hsa-miR-526b-5p, hsa-miR-6790-3p, hsa-miR-5585-5p, hsa-miR-4481, hsa-miR-485-5p, hsa-miR-943, hsa-miR-1827, hsa-miR-1238-5p, hsa-miR-6883-5p, hsa-miR-548s, hsa-miR-4733-3p, hsa-miR-6720-5p,
hsa-miR-34a-5p, hsa-miR-375-3p, hsa-miR-3123, hsa-miR-148b-3p, hsa-miR-18a-5p, hsa-miR-4500, hsa-miR-6773-3p, hsa-miR-365a-5p, hsa-miR-6805-3p, hsa-miR-149-3p, hsa-miR-1244, hsa-miR-3689c, hsa-miR-7151-3p, hsa-miR-186-5p, hsa-miR-6514-3p, hsa-miR-153-5p, hsa-miR-628-3p, hsa-miR-4701-5p, hsa-miR-4740-3p, hsa-miR-1306-3p, hsa-miR-5688, hsa-miR-7109-5p, hsa-miR-6131, hsa-miR-4478, hsa-miR-6722-3p,
hsa-miR-4682, hsa-miR-378a-5p, hsa-miR-1-3p, hsa-miR-3136-5p, hsa-miR-214-3p, hsa-miR-454-3p, hsa-miR-548o-3p, hsa-miR-1248, hsa-miR-325, hsa-miR-149-5p, hsa-miR-4709-5p, hsa-miR-4451, hsa-miR-3161, hsa-miR-939-3p, hsa-miR-6780a-5p, hsa-miR-1909-5p, hsa-miR-192-5p, hsa-miR-7851-3p, hsa-miR-495-3p, hsa-miR-6893-5p, hsa-miR-1237-3p, hsa-miR-7515, hsa-miR-4486, hsa-miR-633, hsa-miR-16-5p,
hsa-miR-4295, hsa-miR-331-3p, hsa-miR-6887-5p, hsa-miR-4325, hsa-miR-323a-3p, hsa-miR-301b-3p, hsa-miR-3192-5p, hsa-miR-3606-5p, hsa-miR-4503, hsa-miR-1304-5p, hsa-miR-6884-5p, hsa-miR-6771-5p, hsa-miR-215-3p, hsa-miR-1273h-5p, hsa-miR-224-5p, hsa-miR-204-5p, hsa-miR-452-5p, hsa-miR-6865-3p, hsa-miR-6828-5p, hsa-miR-3689b-3p, hsa-miR-4286, hsa-miR-892c-3p, hsa-miR-766-3p, hsa-miR-4728-5p, hsa-miR-503-5p,
hsa-miR-214-5p, hsa-miR-3929, hsa-miR-4280, hsa-miR-6799-5p, hsa-miR-6779-5p, hsa-miR-215-5p, hsa-miR-92b-3p, hsa-miR-8066, hsa-miR-130a-3p, hsa-miR-4758-3p, hsa-miR-6820-3p, hsa-miR-7-1-3p, hsa-miR-7977, hsa-miR-3663-5p, hsa-miR-6831-5p, hsa-miR-6821-3p, hsa-miR-25-3p, hsa-miR-484, hsa-miR-6760-5p, hsa-miR-3174, hsa-miR-548ax, hsa-miR-6839-3p, hsa-miR-6808-5p, hsa-miR-4802-3p, hsa-miR-599,
hsa-miR-661, hsa-miR-4649-5p, hsa-miR-508-5p, hsa-miR-4693-3p, hsa-miR-335-5p, hsa-miR-6165, hsa-miR-497-5p, hsa-miR-940, hsa-miR-637, hsa-miR-3611, hsa-miR-106a-3p, hsa-miR-548ao-5p, hsa-miR-6086, hsa-miR-6885-5p, hsa-miR-4676-3p, hsa-miR-15a-5p, hsa-miR-6838-5p, hsa-miR-6843-3p, hsa-miR-4758-5p, hsa-miR-3944-5p, hsa-miR-6128, hsa-miR-1226-3p, hsa-miR-588, hsa-let-7f-5p, hsa-let-7g-5p,
hsa-miR-551b-5p, hsa-miR-3200-5p, hsa-miR-4282, hsa-miR-1911-3p, hsa-miR-8063, hsa-miR-4692, hsa-miR-140-3p, hsa-miR-301a-3p, hsa-miR-655-5p, hsa-let-7b-5p, hsa-miR-4677-3p, hsa-miR-3666, hsa-miR-6868-3p, hsa-miR-6765-5p, hsa-miR-4698, hsa-miR-590-3p, hsa-miR-8055, hsa-miR-6836-5p, hsa-miR-6729-5p
